acromesomelic dysplasia 3
Xenopus laevis, Alliance of Genome Resources disease annotations

An acromesomelic dysplasia that is characterized by short stature and shortened limbs with severe distal limb anomalies with rudimentary fingers and toes and that has material basis in homozygous mutation in the BMPR1B gene on chromosome 4q22.

Identifier: DOID:0081237
Synonyms: acromesomelic chondrodysplasia, with genital anomalies; acromesomelic chondrodysplasia with or without genital anomalies; acromesomelic dysplasia, Demirhan type; AMD3; AMDD
Parent terms: is a autosomal recessive disease; is a acromesomelic dysplasia; is a ovarian disease; is a Congenital Limb Deformities
Evidence codes: IEA electronic annotation

Associated genes (2):
- bmpr1b.L (bone morphogenetic protein receptor type 1B L homeolog): implicated via orthology, IEA based on BMPR1B (Hsa)
- bmpr1b.S (bone morphogenetic protein receptor type 1B S homeolog): implicated via orthology, IEA based on BMPR1B (Hsa)
